Reactome Pathways 2014
Organism: Homo sapiens
Source: Harmonizome

CALM1, CAMK4, CAMKK1, CREB1 (CREB phosphorylation through the activation of CaMKK)
BLVRA, BLVRB, HMOX1, HMOX2, UGT1A1, UGT1A4 (Heme degradation; The chemical reactions and pathways resulting in the breakdown of heme, any compound of iron complexed in a porphyrin (tetrapyrrole) ring. (Gene Ontology, GO_0042167))
HRAS, KRAS, NRAS, RAF1, YWHAB (RAF activation)
KCNK3, KCNK9 (TWIK-releated acid-sensitive K+ channel (TASK))
C2, C3, C4A, C4B, C5, CFB (Activation of C3 and C5)
CD14, LBP (Transfer of LPS from LBP carrier to CD14)
DLAT, FGD1, LTF, MSRA (Response of Mtb to phagocytosis)
CEACAM1, CEACAM6, CEACAM8, FN1, ITGA5, ITGB1 (Fibronectin matrix formation)
ALKBH3 (ABH3 mediated Reversal of Alkylation Damage)
CHRM1, CHRM2, CHRM3, CHRM4, CHRM5 (Muscarinic acetylcholine receptors)
CYP8B1, PTGIS (Sterols are 12-hydroxylated by CYP8B1)
ADCYAP1, ADCYAP1R1, ADORA2A, NTRK1, NTRK2 (NGF-independant TRKA activation)
GLUL, SLC1A2, SLC1A3, SLC38A1 (Astrocytic Glutamate-Glutamine Uptake And Metabolism)
EDEM1, EDEM2, EDEM3, MAN1B1, UGGT1, UGGT2 (ER Quality Control Compartment (ERQC))
FDX1, FDX2, FDXR (Electron transport from NADPH to Ferredoxin)
SLC36A1, SLC36A2 (Proton-coupled neutral amino acid transporters)
ABCG5, ABCG8, NPC1L1 (Trafficking of dietary sterols)
TDG, TET1, TET2, TET3 (TET1,2,3 and TDG demethylate DNA)
VAMP2 (Toxicity of tetanus toxin (TeNT))
ACP5, ENPP1, FLAD1, RFK, SLC52A3 (Vitamin B2 (riboflavin) metabolism)
ADAM17, TNF, TNFRSF1A (TNF signaling)
UCP1, UCP2, UCP3 (Mitochondrial Uncoupling Proteins)
HSP90AA1, IPO5 (vRNP Assembly)
GJA1, GJB1, GJB2 (Oligomerization of connexins into connexons)
DRD1, DRD2, DRD3, DRD4, DRD5 (Dopamine receptors)
APAF1, CASP3, CASP7, CASP9, CYCS (Activation of caspases through apoptosome-mediated cleavage)
APOB, APOF, CETP, LDLR, LDLRAP1, LPA (LDL-mediated lipid transport)
CASP2, CASP3, NGF, NGFR, BEX3, YWHAE (NADE modulates death signalling)
GRB10, INS, INSR, SHC1 (SHC activation)
SLC25A6, TGFB1 (Influenza Virus Induced Apoptosis)
